ykl40
Homo sapiens, Harmonizome dataset GeneRIF Biological Term Annotations

Set type: biological term
Association: gene-biological term associations from literature-supported statements describing functions of genes
Measurement: association by literature curation

Genes (30):
ACAN, CCL18, CHI3L1, CHI3L2, CHIT1, CRP, CXCL8, EGFR, GFAP, HDAC1, HDAC2, IGF1, IGFBP2, IL6, LEP, MAGEC1, MAPK1, MAPK3, MGMT, MIR449A, MMP3, MMP9, MSLN, MUC16, NFIX,
NOTCH1, PTGS2, STAT3, TNF, VEGFA
